# POU2AF1 (POU class 2 homeobox associating factor 1)

Organism: Homo sapiens
Source: ChEA3 tissue library, ovary
Content: genes co-expressed with the factor in samples of this tissue

Co-expressed genes (300):
FAM221A, KLRD1, ASTN2, IGHVII-30-43, HHLA2, MYLK3, AC092933.4, LRRC57, CCDC122, RP11-814E24.1, MAB21L3, KIAA1328, TRIM72, CCDC125, SLC35E3, NUPR1, RPAP2, MIPOL1, SEPTIN7P2, NECTIN4-AS1, GNRHR2, HELB, AL354828.2, AL691477.1, NOPCHAP1,
BORCS8, FAM228B, PCDHA4, ACTR3BP2, PDE12, ASB3, ADAMTS4, REXO1L1P, HLA-V, PCSK5, CT476828.21, CT476828.5, BLOC1S6, GABPB2, SSTR2, HNRNPA1P54, SFI1, MROH7, HLA-DQA1, ZNF556, RASEF, ARMC10, ABCC9, EPB41L4A, AC144838.2,
FAM241A, ZNF26, ORAI2, TMEM192, BTBD19, ZNF445, AC007347.1, CYB5R5, ADAMTSL3, SKINT1L, LRMDA, CCT6B, ATP9B, SLC4A1APP2, TBC1D8B, OPHN1, WDPCP, TOGARAM2, C12orf76, CDKL5, ZC3H11D, C4orf36, METTL2B, TCAF2, AC004824.1,
AC004824.2, PEX26, MTCYBP15, CTB-159G17.3, DPPA4, MTND2P7, MTCO1P49, CFAP53P1, P2RX5-TAX1BP3, CHST12, NEGR1, STK33, PPP1R26P3, SAG, TMEM45A, AC131263.1, AC018717.2, MTND2P33, MORC4, YIPF4, L2HGDH, FRK, ATXN3, CHP2, SOD2,
RPS6KA5, ZBTB8A, PIPSL, RILPL2, MPV17L, MTND2P20, HINFP, IGHVII-20-3, LSAMP, RP11-59E19.3, AC009060.1, CT476828.20, NDUFV3, EFCAB12, MTND6P14, CEACAM22P, ZNF585B, KCNK6, FSIP2, MTND5P17, ZNF101, FMO10P, CCNT2P1, NIBAN3, ZNF554,
PABPC1P12, MROH4P, CTA-369K23.1, AC073657.1, AL596220.1, MTND6P15, ZNF506, TSPAN10, AL353898.1, RP11-362I1.2, RP11-124L9.2, NEFMP1, RP11-74M13.4, CYP11B1, CASP10, MTND6P2, MTND2P22, SERTAD4BP, ZBTB25, MPTX1, MTCO1P47, DUX4L17, RP11-740C1.2, TAF8, CLN5,
TCEANC2, DUX4L19, SLC38A6, CA5A, TRIM73, AC090154.1, RP11-68D16.2, CACNA1A, RNFT2, TMEM212, GTF2IP7, RP11-234B24.5, PLCXD3, RP11-307A17.2, FGF13, CYSLTR1, METTL21A, CCL5, RP11-335L23.2, MTND6P20, MTND5P24, AC009091.1, AGO3, WDR31, AL645728.1,
AC007326.1, TACC2, ACADSB, NPM1P40, PCSK7, ZNF519, RP11-809N15.3, RP11-361M4.1, TRMT9B, ST3GAL2, RP11-111M22.2, AC073072.6, ZNF382, PRSS40A, MTND2P19, MTND2P15, CFAP69, DACT3, MTRFR, PPP1R26P2, MTND2P4, OR10C1, RP11-25D10.2, RP11-44M6.3, RP11-536C10.3,
ADGRF2P, CBX1P5, INTU, MTO1, REG1CP, MTCYBP12, PEAK1, WBP1LP1, BCAS4, KPNA5, MTND2P18, MTCO3P39, C5AR2, ZNF273, MTND6P25, AL132640.1, PRR13P7, SGO1P2, USHBP1, KLHL6, MPLKIP, MTND1P30, MTND4P1, RP11-1217F2.18, TSLIG3C,
GATD1, REXO1L8P, ODF2L, NEDD4, AC010967.1, RAD51D, AC073065.3, DAPK2, MRPS17P1, KYNU, SPATA31E2P, GLYCAM1, EIF4BP4, EIF2AP4, LYRM7, GSTO2, MTND5P29, FBXL18, MTATP6P14, PNLIPRP1, DDHD1, MED15P7, ATP10B, POLB, CDC27P3,
FEM1A, CTD-2008O4.1, CYP3A5, AC093826.1, RP11-1217F2.17, RNF125, AC006326.3, KCNB1, AP1M1, SLC1A6, BTBD7P1, OR5AP1P, LL22NC03-123E1.5, MTND5P23, KCTD19, CLN3, CYB5R4, PABPC1P6, CNR2, IFT81, RP11-417J1.3, RP11-605F14.2, ZNF965P, VWA7, MTND2P13,
RP11-953B20.2, DMAC2L, TMEM266, RP11-286N22.8, COL11A2P1, ATCAY, CRX, SVOP, SPIRE2, AC073333.1, FBXO48, MARK2P11, C2orf92, LRRK1, RP11-1E11.2, MTCYBP20, SEC63P2, MTND5P30, ABCD1P2, HHLA1, GSX1, AC062016.2, AC008565.1, HMGB1P39, RPLP0P2
